dorsal part of THyB
Mus musculus (genes given as human orthologs), Harmonizome dataset Allen Brain Atlas Adult Mouse Brain Tissue Gene Expression Profiles

Set type: tissue
Association: gene-tissue associations by differential expression of gene across tissues
Measurement: gene expression by in situ hybridization

High expression (1005):
RPN2, TOMM20, STXBP2, RNF138, PCYOX1, DDX39B, ESYT3, NR5A1, FZD5, DDX55, ZSCAN10, ERP29, SERPINA3, HNRNPD, CD8B, TMEM248, FEZF1, MRGPRX2, CBX5, CFD, DNAJC11, ADAMTS1, ANAPC5, SET, TUB,
ZNF8, TUBG2, POMC, RABL2A, WASHC4, RPL5, AGRP, GATC, ETS2, RPS7, GLOD5, PLAGL1, ISL1, C14orf119, SSH3, TRIP4, USP11, S100PBP, COQ8B, KANSL1, RPN1, GSTP1, CLBA1, NT5DC2, CSPG5,
EIF3I, VTI1B, GRHL2, SND1, CAMSAP1, ZDHHC20, TP53RK, OXNAD1, PRKD3, CFAP418, EXOSC7, BRWD1, TXNDC5, ARHGDIA, SSBP4, ZFP64, GTF2H2, RPS25, MKLN1, OPRL1, TNRC6A, MYO1F, P3H4, SPTLC3, TAF9B,
ATG16L2, CSTA, GPR35, ACP2, MAJIN, GPR85, ARHGAP36, FAM217A, RCCD1, GSTZ1, N4BP2L1, AFF4, RESP18, GPS1, ABCC9, RPS21, NPY1R, MLC1, CORO1C, RPS19, CDHR2, PPCDC, PLXNC1, CELSR3, NXF1,
OTP, BARX2, MANSC1, CTSS, RIPK3, SDC4, TMBIM6, ALOX12B, AMIGO2, RNPS1, GOLGA5, PARP8, CAAP1, SGPP1, ANKS6, KEAP1, VIL1, ASB4, NUP58, PCSK1N, NAB2, POLR2C, MTM1, RPS15, BRD3,
SLC6A6, NPY, POLDIP3, CDH2, STARD3NL, P3H3, HEMGN, GCA, POPDC1, CUL7, GNB2, PECR, EARS2, RRH, DIO2, GTF2H1, EMC3, STAT3, PRPSAP1, EIF3M, TOR1A, VMA22, LSM14A, VPS11, SLC26A8,
CSNK1E, IL17RE, RNH1, TIMCC, SWI5, DISP3, DHCR7, TAS2R40, BCL2L14, PCDHB2, MAEL, RPS12, GPRASP3, PGR, FCRLA, ENTPD6, ADISSP, DCAF12, LRRC45, TOP3B, LARS2, CRABP1, AGPAT5, NLRP5, ISLR,
PRPF3, EIF4A3, TMEM176A, PTPRN, PEG10, ATOH1, SMC5, VSIR, COG2, DAAM1, VPS53, TEAD2, KCNK2, MEOX2, FAM193A, KLK3, CLDN22, PCDHB14, PLEKHA3, DDRGK1, TMEM209, TARS1, ANAPC4, CMBL, PDIK1L,
STAG1, NUBP2, SPINT2, HEATR1, CHD2, NOP56, VAT1, MORN1, ZMYM4, ORMDL3, F3, MCM3AP, KMT5C, HOOK3, BRD1, ZNF346, VPS37C, TOM1, PLAC8L1, TRIM28, AIMP2, OPN4, MKNK1, DYNC2H1, SGCE,
PLCD1, SLC2A4, GTF2I, ERP44, ATG10, AADAT, DDX19B, SLIT2, HERC1, GGA2, RHBDD2, NIT2, CCN4, FOXJ3, CIZ1, FBXO10, RNF180, SETDB2, B4GALT3, PRKCSH, ASCC2, PKD1L1, GNPAT, CMTR1, SLC22A13,
SST, C19orf53, TDRD3, GPX3, ADGRL2, RETN, C12orf56, TNPO3, MTIF2, SYNGR3, UBE2Q2, MBOAT7, XPC, HOXD10, MCFD2, RAB27A, AGL, ADCY6, IFIT1B, ISCA1, TNPO1, RPP21, ALOX12, CHD4, MYG1,
NXPE2, KCNV2, LGALS2, STAT5B, PLSCR1, USE1, TMEM220, SIX1, TAPBPL, GPC4, TOMM6, GPC3, PAPSS1, CUL4A, TMED4, RPS26, LANCL1, CNOT6L, TMEM161B, USP27X, C2orf68, GDPGP1, NIPSNAP3A, SPINT1, SSR3,
ISYNA1, FRZB, RPL30, SMTN, ALKBH3, NAA80, PARP9, MARCO, ERLIN2, P2RY6, LRRC8D, CITED1, MYL12B, LRRC40, ADCYAP1, AHCY, PAK3, PODXL2, MARVELD3, G6PC1, APPBP2, UGT2B10, LRPAP1, PHTF2, ALDH9A1,
SLC5A3, IGF2BP1, AP4M1, KISS1R, AXL, GALNT1, HAUS8, TRMT2A, GK2, EFNA5, PCTP, MTMR10, FAIM2, FAM32A, DNASE2, PRPSAP2, DLX1, FBXO8, HYAL1, ANGEL2, GRAMD1A, GET1, CAV3, MORF4L2, CDX2,
CPA1, ENO4, RNF139, BMP15, ATPAF2, IL13RA1, TM9SF1, RARS1, TEX9, FOXB1, GNAI2, RAX, MATCAP2, MIER2, STARD7, TMPRSS11D, TXNDC11, TMEM176B, MPG, PLIN5, NUCB2, MAPKAPK5, LTF, TPPP3, FKBP6,
BTG3, RBM17, SDC2, PNMA8B, GNL2, CRX, ZCCHC18, NCK2, UGT1A3, TFCP2, CRTC3, LRRD1, HES1, MASP2, KCNMB1, TMEM190, SQSTM1, PKHD1, GCC1, REXO2, DCLRE1B, IL17B, FIBP, MGAT1, MYCBP2,
UTF1, ARR3, CA8, SLC33A1, SLC25A32, ATP1B1, MPO, NOL3, PDIA2, PCSK1, C11orf91, DPM3, DPYD, SNX3, QRFP, ZMYM5, TRAPPC5, CCDC8, HES7, NSUN2, ALPK3, C9orf152, ADPRH, RPL10, SSR1,
IFNAR1, ITIH3, BAIAP2L2, CLRN3, HDAC6, LIME1, BCL2L10, ZFYVE19, ACCS, CIAO3, LGALS8, RFC4, COLEC11, ACSL1, LMAN2L, IRF1, ARL6, TMEM179, RCAN1, PDIA3, KPRP, FNDC9, CASTOR1, OSGEP, CIAO1,
TMEM150B, MAIP1, CCDC77, MRPS5, GARNL3, ZC2HC1B, DDX5, FAM53A, DCAF12L2, CD86, CD200, RPS6KA6, HCK, SEZ6L, DPH6, DYRK1B, ESR1, EPYC, CCNB1, RIPPLY3, KMO, RGS3, FADS1, UGT2B28, FASTKD4,
ZNF263, CDC73, MED7, CMTM8, NLRX1, TMEM186, VKORC1, MRPS23, RECQL5, UCK2, PTDSS2, N4BP2L2, FGFR3, AARSD1, PPP4C, ANXA13, OR4B1, HSD3B7, LYRM2, COPZ1, C1GALT1, NOC2L, ZHX1, SELPLG, CFAP410,
CHIA, SCNN1A, KISS1, SPATS2, SDCBP2, SELL, CCL2, TMEM107, MAGEL2, NTRK2, LZTFL1, XXYLT1, JAM2, B3GALNT1, THAP2, FASTKD5, DUSP26, IFRD2, SAV1, SPTSSB, LIN7C, USP1, MAP3K19, ILKAP, LMAN1L,
SLC35E4, CXCL10, PCBD2, AS3MT, NGB, POU5F2, MDFI, LOX, SLAMF1, TMEM9, KIF17, VPS13C, NR3C1, MKI67, THAP1, UFSP1, DCXR, LAMA4, DERA, CYP26A1, GCNT1, PDZRN4, PRRC2B, ZNF354A, IL4,
HSD3B1, FBLIM1, TOR4A, RNF121, HDC, MAGEB16, CNOT10, MEST, BLCAP, AMACR, SFT2D2, UBL5, TMEM208, TRO, TSR3, LRRC42, ANKRD10, RANGAP1, DLK1, ARL2BP, MIOX, KIF15, RFX1, MPZL2, INSL5,
DAPK2, ZFYVE27, GAL, HTR3B, DNAAF2, CENPQ, GRB10, PRR5, MCMDC2, FBP1, NDUFV3, NCSTN, VAV1, WDR46, SULT1C3, IDO1, TSLIG2, UBE2A, HBS1L, E2F1, GTSE1, FCGR2A, CMSS1, ITK, NDN,
TRIM27, ALKBH8, CLDN4, MYOZ1, CPNE3, DNAJC17, SPATA24, MLANA, TMEM185B, SFPQ, GLYR1, MEPCE, CYB561D2, RSU1, MTHFR, TSLIG3B, ME2, BIRC5, CD320, ZG16, ODAD4, ETFDH, EP300, TUT1, RCC1,
DONSON, CRYBG2, RPS24, GRHL1, MRPL24, CDKN2C, NXN, RP1L1, EIF4A2, KHDRBS2, NPDC1, AIF1L, PITHD1, ART4, CDK20, RNF170, CWC15, SPRYD4, DPH7, CD96, ZMYM3, USB1, ANKS4B, TRIM39, MCM4,
CCDC15, ADAT1, MATN4, MFAP2, PPP1R9A, ENKD1, WDPCP, ATIC, PPOX, CXCL13, MYCBP, ADAT2, SFXN2, CFAP68, NDUFS3, SLC5A9, RBBP8, EMC6, CTDSPL2, NSMCE1, TRAPPC2, FAM219B, NME8, CXCL17, AR,
RYBP, LYSET, NAGA, MRPL32, RPL35A, RIOX2, PAN3, ARMC8, CMTM4, CACNA2D1, UNG, MESD, ACTL7B, AVP, NATD1, ERN1, SLC5A11, EPM2AIP1, PLSCR4, ELOF1, TCEA2, ANO1, OR4K1, PAFAH1B2, METTL21A,
UCKL1, C19orf47, N4BP1, DMTF1, PRND, H2BC4, PRMT6, ARMC10, CYB5B, HACD4, RPL18A, GPR149, MOV10, SPEF2, BEX1, BEGAIN, TMEM121, PRKG2, TRIR, MARS1, MYCBPAP, YME1L1, MOSMO, CD5L, COL5A2,
NYNRIN, DNAJC16, MTMR9, RALGPS2, SENP7, GGCX, SMTNL2, DCPH1, SLC5A2, PSMA8, EGFL7, OTOL1, TMED3, TMEM175, TMEM219, RPL3L, RNPC3, CYBB, FLNA, TOP3A, G3BP1, EMCN, DDOST, CAMP, ZNF410,
NUPR1, PFKL, HNF4A, CD63, CINP, KLHL5, NECTIN2, PGM2, TMEM35A, GBA1, MACIR, PSAP, DCAF7, SLC29A3, MMP7, KDF1, GABRQ, AADAC, CRYZ, OCSTAMP, GRAP2, CETN3, EGF, PES1, CNIH2,
OMP, ASB6, ILF3, CRLF2, CNN2, SLC17A2, SLC68A1, TMEM128, PLSCR3, TSPAN10, SCARB2, RAD51AP1, COMMD3-BMI1, SURF4, DDX31, DCDC2, BSPRY, PSD, HOOK2, LSM10, PTS, ZNF518A, SERPINA1, IFT81, ABHD5,
FANK1, CXCR2, SMIM14, SLAMF7, GALM, LRRN4CL, MTTP, FRG1, ZNF672, GHRH, MAGED2, EAF2, TENT5A, DEGS2, CD44, DRAM1, DCBLD1, PSMD4, INTS8, MBL2, DDX49, REPS1, PHKB, CARMIL3, RPL37A,
CTNS, PELI1, NLE1, SPMAP2, MED27, EFHD1, GALNS, GALNT16, SAMSN1, GUCD1, EIF4E3, ALPG, DNAH1, SLC25A35, NXPH3, TMEM9B, CTSV, MC3R, LUC7L, RPS3, SNX11, SLC67A2, DYRK1A, TCTA, MACROD1,
NUP88, ARL10, FASLG, PACRGL, GDPD2, VILL, TEX28, C2, TMEM106C, WBP4, INTS9, SLPI, ZDHHC4, CNPY4, DNAI4, ITGB5, LIAS, FSCN3, SLC15A2, SLC35F6, ODAD1, MROH7, FGG, IGSF1, FGD6,
CLCC1, CRYGS, BCS1L, ZNF580, TBC1D10C, DHFR, WFDC8, FZR1, RPS6KL1, LMBR1, ENOX1, FHAD1, TMEM38B, IFT27, KIF18A, ATG7, OXT, SCAMP4, JAM3, ACP3, PADI6, ZBTB11, CDK5RAP3, RAB27B, ARG1,
WDR72, CISD2, METTL18, SERPIND1, RIC1, FBXL20, NADSYN1, MAP3K1, PIERCE2, CD1D, MYPN, SNRNP70, MTERF4, SFSWAP, TTC24, SARDH, D2HGDH, ITGAL, GSTA3, ZC3H8, HDGF, ANGPT1, METTL2A, MAPKAP1, SCARA5,
DPF1, MOGAT2, GLMP, MTNAP1, TRPT1, MTARC1, MFSD6L, ERCC8, EPCIP, CD3G, ZSCAN20, ATP13A4, ESRP1, RPS27A, ARMCX3, FAM78A, BTNL2, PTPRO, CCNB2, SDS, LIG1, TMEM183A, SPEF1, RIOK3, CD4,
GTF3C2, ARPC1A, MOB3B, LY9, CCDC138, BTLA, PSMG3, PDYN, TCEA3, STMN4, LONRF3, EPN2, EID2B, KCTD14, CPSF4, PLXNA3, CST11, UBE2T, RRP12, PRSS50, BSX, CYP24A1, GOLPH3L, PHOSPHO2, GHSR,
GHRHR, PSMG2, CCDC80, PMCH, CANX, TLR6, STON1, COX7A2, FCER1G, CLN3, NUDC, NMRK1, TSLP, MMAA, GLO1, GCLC, SASS6, METTL22, EMP3, SMPD2, THOC3, CHTF18, RNF144B, ZAN, LRRC10,
AUP1, RPS10, RNASE10, BAZ2B, SPON2

Low expression (588):
CDK5, CRYBB3, RPS19BP1, TCHHL1, GID4, ZSCAN30, SLC25A13, TMED5, CD207, LRIG2, TRMT2B, ACTR6, OSBP, FMR1, CAMK1D, MBD3, RASSF5, GPR158, ZNF326, POLR1E, PAX5, SHROOM2, EEF1AKMT2, PRPF40B, DCAF6,
HEATR3, SLC35C1, CPEB3, KCNS2, FGF5, ZKSCAN3, PCDHB3, KLHL38, ANKS1A, NAA50, TRIM14, FBXO27, CHLSN, TAF1B, C4orf36, HAPLN1, PSME4, GLS2, CHM, TAMM41, PTPRE, ST3GAL5, UBE2E1, SYNDIG1, FGF21,
INPP5J, PANX2, TLK2, EHD3, PITRM1, CDK11A, CACNG7, C11orf87, YBX2, STK39, NAPG, TRIM23, IL17A, PDE12, KIF27, ZBTB42, C15orf61, RGS6, MGST3, LGI2, PYGO1, STARD6, KLF13, TTC9, GRIN1,
MROH6, KLK14, KLHL12, TJP1, TLCD2, CNOT11, PPP3R2, SYT7, TNKS, ASB13, ATP5MG, NXPE3, FN3K, KIAA1217, PURB, KRT222, NDUFV1, ATP5MJ, RAB11FIP5, TECRL, PARP1, CYP2C18, MAP3K13, NLN, CREB1,
TCEAL5, KLF10, CKM, VGLL3, KCNJ1, RMP64, NKIRAS1, FKBP8, CCDC85B, FBXW7, GCNT3, YWHAG, SFMBT2, SPHKAP, AFAP1, TIMM10, TP53INP2, REEP1, GTPBP3, THEM6, SEMA3E, CDH19, ADPRHL1, SORD, UNC79,
PTPN21, PDS5A, KHDC4, KDM3B, CAP2, HAAO, UQCRHL, MINDY3, DDX1, LOC101928220, RGS7BP, WARS1, NCAPD3, VAX2, TBX20, KLRD1, TMTC2, TULP1, PTK7, TRIM37, TSEN15, HOXB5, C18orf32, KRT16, PGP,
APOL2, TMEM177, RHOBTB1, TBC1D9, HSD17B7, INPP5E, RAI1, KCNC3, SACK1D, DGKE, IPO7, MFAP3L, NRIP3, MCU, EN1, CXXC5, UBE3C, USP42, FAM131B, RPF1, KCNK6, MPHOSPH8, PIH1D1, HIPK4, POFUT4,
PRRT3, KIT, COX14, ORC2, ZNF526, PC, SUPV3L1, UBASH3B, LPCAT2, CEP152, CDK16, SGF29, TMEM8B, SF3B4, LDAF1, RABEP1, CYTH3, OXR1, MYO18A, STAT2, LRRTM3, ZBTB6, PDZD7, ZBTB17, EIF1AY,
WNT5B, VWC2L, TIGAR, PSPN, QTMAN, NDRG4, CORO6, KRT12, MNAT1, GRID2IP, SRARP, ABHD17A, FABP2, JMJD4, NCBP1, LRRC59, STAR, MRS2, TMEM26, PTPN4, PATL1, IRF2BPL, SLC75A1, SCRT1, MYPOP,
PRDM2, RAPGEF2, HMX2, SCN8A, LIN7A, PGAP3, PIGO, TMEM98, TBC1D5, BABAM1, IGF1R, TRPC3, SGTB, CEP43, MLLT10, H1-0, RNFT2, COIL, BMS1, SUPT16H, MBLAC2, MOB4, NABP1, SNX32, LNX1,
RAPGEF5, LIN52, TIMM17A, KLF8, IFT20, MAPK8, MAX, HEXA, HAPLN2, NUDT19, GNAL, TFF1, ZNF212, ST13, PLCH1, ASXL1, LZTS2, NUP85, ARHGAP44, KCNA1, STAM, PYGO2, GPRIN3, PTTG1, TMEM170A,
CLMP, TRNP1, PLAG1, PAPLN, FBXO34, C3orf18, IPO8, ASAP2, KCNAB3, DDIT4, CSNK1A1, TPR, GLRX, GUCY1A2, IFNA4, STRIP2, FBXL18, RPGRIP1, H4C16, E2F8, RAB11B, GNAT3, MICALL1, RASSF3, SLX4IP,
RHOU, CBLB, ACBD5, ANGPTL1, MLLT6, MSH2, MDGA1, RAB4A, TLK1, SFMBT1, MTCH2, TTC16, IKZF2, SLC3A2, RRP9, CCNI, PAX6, TTC19, AHDC1, SLC45A1, SYT12, CERK, OGFRL1, IER5L, PDHX,
FSAF1, AGK, C1orf216, SCIN, SCTR, GRIN2A, IFFO1, MRPL49, EBAG9, INTS6, CNGA1, ZNF592, DEXI, HNRNPR, LATS2, ZBTB38, SLC25A40, FIZ1, LPCAT4, EVI5, FBXO33, TUFM, DPM1, ACER2, SS18L2,
NSMCE2, CASP16P, GLT1D1, SLC12A6, PCYT1A, RHOT1, CPLX1, FUT2, KLRG1, DHX38, PDE4A, SMIM12, DYNC1LI2, ATG9A, MECR, STRN3, PPIB, PCDHA6, KCNJ11, RTN4R, LYPLA2, COX6A1, PSMB3, IQCJ, MARCHF3,
RC3H1, ACKR3, NACC2, PROS1, MRPL54, PPP2R2A, RIC8A, NUP188, PNPT1, ARPP19, SDR9C7, ARL14EP, TRADD, PISD, ATXN3, VIPAS39, KMT2A, MUC5B, PPTC7, PTPRJ, MYCT1, GALNT6, MARCHF9, CCSER2, TECPR2,
CDH17, TXNDC8, SPSB3, ADARB1, MON1A, TRIM16, MSRB1, YTHDF1, SAMM50, UGCG, GSG1L, MRTFB, PKLR, JSRP1, ZDHHC8, MRPL3, DIAPH3, JAK1, PCDHA13, MED22, GOT2, TPI1, TRNAU1AP, CRPPA, FNDC5,
RCBTB1, ASB10, MSANTD4, RBM3, PPP2R1B, NOCT, DOK5, CASP14, EPOP, MYO5A, MAP1A, LYST, GSPT1, GGPS1, ALLC, SMIM7, WDR20, NDUFA10, ODR4, RASL12, FANCA, HNRNPK, TFIP11, PSMD13, NDUFB5,
ERRFI1, PPP1CB, TREML2, TDP2, NRN1, LSM14B, ZAR1, HECTD1, PPM1J, PDHA1, MGAT5B, TMC2, ASAP1, CCDC60, TAB3, EML1, CFAP57, CCDC43, RAPH1, SPEG, CLTC, WNK4, GPCPD1, RNF145, DMRTA1,
RNF34, LOC100132146, PRMT9, SPTAN1, OTOP2, PREX2, ABCC8, RYR1, DEPDC5, MEF2A, ZNF397, RNF146, UBALD2, GGNBP2, BORCS8, ZMAT4, SELE, TPCN1, IL13, BUD13, ZFTA, PIGM, IFT88, EPC1, EXTL2,
MTHFS, POLL, FBXO7, CISD1, CADM4, TBL1XR1, ZFAND4, TEKT3, EIF3J, WDR36, NDUFB6, WDFY2, PCDHB8, OLA1, NLRP12, GXYLT2, EFR3A, TMEM178A, WNK2, WDR7, PSMC1, MRPL34, PMEL, MRPS18A, EZH2,
UGGT1, BRD2, CCDC88A, EHBP1, PPP1R18, RAPGEF1, ARHGAP39, AFG1L, ATP5MK, RNF220, CLEC6A, LONP1, NMNAT2, MAP1LC3B, NDUFA3, MED24, ZFP90, KCNQ2, NAALADL2, VIRMA, USP31, TMEM42, TAX1BP3, DMXL1, EEF1AKMT1,
LTB, GPBAR1, DNAJC12, ANTXR1, NECAB3, ATG14, ZNF606, UIMC1, NSMF, PURG, PLPBP, AK7, GRIPAP1, RECQL, KHDRBS1, OARD1, RNF43, PTCD3, BRAF, POU3F4, ANKZF1, CDK8, ACVRL1, CCDC27, STEEP1,
MPC2, TMEM25, COG6, NIPSNAP1, NUDT5, LHPP, RARB, PRSS35, PIP4K2C, RAB37, GABBR1, AGTPBP1, C1QTNF12
